PRMT5 (Homo sapiens): relations recorded in MSigDB transcription factor motif sets

PRMT5 has its expression controlled by CUX1; PAX4; VSX1.